Transcription factor: NKX6-3 (NK6 homeobox 3)
Species: Homo sapiens
Database: ChEA3 tissue library, lymphatic
Content: genes co-expressed with the factor in samples of this tissue

Co-expressed genes (300):
POU2AF2, RGS21, SERPINA9, RBMY1A3P, LIPI, CTD-2557P19.4, IGHVII-60-1, MYBPC1, SERPINA12, APOBEC1, ANKRD34B, RP11-433C9.3, HIRAP1, TRBV29OR9-2, RP11-49G2.4, IBSP, TBXT, DUSP29, RPL32P9, MS4A12, AC010141.8, NMU, RP11-1053O12.1, CCDC140, CCDC85A,
NEUROG2, VCX, HIGD1AP10, IGHD3-16, RP11-486O13.5, CAMK2B, GNG13, RP11-359P18.1, LSAMP, RP11-228G3.1, RPS6P23, CHRNA1, SH3GL2, ARX, CEND1, MYBPH, DEFB117, RBMY2HP, VDAC1P9, CBX3P6, MMP3, PIP, MMP11, PHF6, RASGRF1,
SERPINA2, FAM184A, BTNL2, RP1-161N10.1, KCNJ11, USP2, CFAP20DC, RP11-349G13.2, FMN2, MEF2B, ESPNP, IGLV3-7, MAG, SLC8A3, RP11-139G7.1, RPL23AP94, RPS29P2, KCNN3, HMCES, CORO6, PXDNL, WNT2, XXBAC-BPG248L24.10, RP11-398A8.2, IGLJ5,
SLC6A5, FANCA, IRAG2, RP11-216P6.2, FGD6, ZNF215, XKRX, IGHD2-2, XIRP1, RP11-461O14.3, COL11A1, RGS13, MAP3K7CL, TTTY25P, CH507-9B2.1, ANGPTL6, AC007322.1, REEP2, CCDC110, PLPP4, HMX1, ACY3, PDCL2, CH507-236L23.4, GNAO1,
CALHM3, TBX10, AC007274.5, IGHV3-29, WNT10A, IL17C, IGLJ4, RP11-104D21.1, LRRC9, HMGB1P1, AC098828.3, RBMXL2, SPRED2, ZNF280A, CHAT, AFF2, FAM194C, PRKCD, GALNT14, MMP2, IGKV2OR2-2, TEX19, RASSF6, METAP2, POLR3KP2,
SHOX2, ASPN, MAP6, IGHD2-8, PARP1, IL40, MS4A13, GFY, B4GALT6, MAPK10, GPC5, GPR137B, HMX2, NLK, RP11-848P1.7, MYF6, RP11-798K23.5, RP1-96H9.5, SCG2, LRRC15, MTUS2, CES5A, NRGN, IGHVII-31-1, NANS,
PLAU, SH2B2, RP11-398A8.1, POU3F1, VGLL4, C5orf46, MYF5, AC018892.8, ASAP3, CTA-246H3.8, FCRLB, RP11-399D15.1, NLRP4, RP11-155G14.1, STXBP6, RP11-673C5.1, NUGGC, MMP13, RGL3, DEF8, TMEM74, SRMS, RPRM, BASP1, MARCKSL1,
ODAD3, FEZ1, SLCO4A1, TENM1, SIAH2, RBM11, ASB13, RP13-346H10.2, RAB3GAP2, NOTCH4, ABTB2, ELL3, E2F5, MELTF, BIK, ACTN2, HMGN1, EYA2, LINC03040, OCSTAMP, CCL18, CCDC88A, IGKV3-11, TCEA1, GCSAM,
RBBP7, SLC7A10, ESPN, ATP6V1C2, AP003385.2, SPMIP7, COL5A1, KLHL6, COL1A1, SNX18P27, RRAS2, DGAT2L6, HPSE2, RAB9A, TNNI1, IGHD3-3, COL3A1, TMED8, RAC1P8, RP11-330H6.5, RMI2, XXBAC-BPG116M5.17, MYEOV, AC008746.10, RFTN1,
MNX1, E2F1, RBMY1D, TNKS, EGR3, IGHVIII-20-2, MRPL48P1, RP11-125A15.3, PAQR4, DTX1, USP32P2, AC073415.2, SWAP70, RPRD1B, LRRC37A7P, RNF183, S1PR2, RP13-577H12.3, IGLC4, DBIP2, HMGN2P34, ANKRD13A, ARSI, CTD-2336O2.2, OR10A2,
RP5-1050K3.3, RP11-266I3.7, TPD52L1, SOST, HACD2, IL37, LL0XNC01-131B10.2, LYPD6B, CDT1, LSM8, BCL6, AC255093.1, POMGNT2, ADAMTS14, EGR4, CD22, LOC102724560, SRC, PDE4C, IGKV2-23, ARL14EPL, POU4F1, ANP32B, PHF19, TLR9,
RP11-746M1.2, SHCBP1, TFDP1, FNDC11, THAP12P3, WEE1, SLBP, SYVN1, OR6A2, SYNGR3, PRPSAP2, PODNL1, KRT18P41, EPHA3, RP11-315D16.2, CD83, VDR, HLA-DMA, MXRA5, RPL12P12, MDFIC, TRPV3, MAGEF1, HLA-DRA, USP32P1
